# gamma-aminobutyric acid import

Organism: Homo sapiens
Source: Gene Ontology annotations
Aspect: biological process
Evidence codes: IDA direct assay; IEA electronic annotation; ISS sequence or structural similarity

The directed movement of gamma-aminobutyric acid (GABA, 4-aminobutyrate) into a cell or organelle.

Genes annotated directly (6):
- NHERF1 (NHERF family PDZ scaffold protein 1): involved in, ISS (occurs in plasma membrane; has target start location external side of plasma membrane; has target end location cytoplasmic side of plasma membrane)
- SLC7A14 (solute carrier family 7 member 14): involved in, ISS; IEA
- SLC6A13 (solute carrier family 6 member 13): involved in, ISS (has target start location external side of plasma membrane; has target end location cytoplasmic side of plasma membrane)
- SLC32A1 (solute carrier family 32 member 1): involved in, ISS; IEA
- SLC6A1 (solute carrier family 6 member 1): involved in, IDA (has target start location external side of plasma membrane; has target end location cytoplasmic side of plasma membrane) PMID:10973981; ISS (has target start location external side of plasma membrane; has target end location cytoplasmic side of plasma membrane; occurs in hippocampal formation; happens during juvenile stage); IEA
- SLC6A6 (solute carrier family 6 member 6): involved in, ISS (occurs in plasma membrane; has target start location external side of plasma membrane; has target end location cytoplasmic side of plasma membrane); ISS (has target start location external side of plasma membrane; has target end location cytoplasmic side of plasma membrane)

Identifier: GO:0051939
Synonyms: 4-aminobutyrate import; GABA import; gamma-aminobutyrate import; gamma-aminobutyric acid uptake
Parent terms: is a acidic amino acid transport; is a gamma-aminobutyric acid transport
